# dUTP diphosphatase activity

Organism: Pseudomonas aeruginosa PAO1
Source: Gene Ontology annotations
Aspect: molecular function
Evidence codes: IBA biological aspect of ancestor; IEA electronic annotation; ISS sequence or structural similarity

Catalysis of the reaction: dUTP + H2O = dUMP + H+ + diphosphate.

Genes annotated directly (1):
- dut (deoxyuridine 5'-triphosphate nucleotidohydrolase): enables, IEA; IBA; ISS PMID:346589

Identifier: GO:0004170
Synonyms: dUTP pyrophosphatase activity
Parent terms: is a nucleoside triphosphate diphosphatase activity
